GO term: positive regulation of actin filament severing
Species: Mus musculus
Database: Gene Ontology annotations
Description: Any process that activates or increases the frequency, rate or extent of actin filament severing.
Identifier: GO:1903920
Synonyms: positive regulation of F-actin severing; up regulation of actin filament severing; up regulation of F-actin severing; up-regulation of actin filament severing; up-regulation of F-actin severing; upregulation of actin filament severing
Parent terms: is a positive regulation of cellular process; is a regulation of actin filament severing
Regulates: positively regulates actin filament severing
Aspect: biological process
Evidence codes: ISO sequence orthology

Genes annotated directly (1):
- Csrp3 (cysteine and glycine-rich protein 3): acts upstream of or within, ISO
